Organism: Canis lupus familiaris
Source: Gene Ontology annotations
Aspect: biological process
Evidence codes: IEA electronic annotation

Genes annotated directly (1):
- TBX20 (T-box transcription factor 20): involved in, IEA

GO term: pulmonary vein morphogenesis
The process in which the anatomical structure of the pulmonary venous blood vessels are generated and organized. Pulmonary veins are blood vessels that transport blood from the lungs to the heart.
Identifier: GO:0060577
Parent terms: is a venous blood vessel morphogenesis
